Organism: Caenorhabditis elegans
Source: WormEnrichr library Coexpression Predicted GO Biological Process 2018
Set type: genes predicted for the term from their co-expression with genes already linked to it

Genes (143):
- tub-2 (Tubby C-terminal domain-containing protein)
- eat-17 (Rab GTPase-activating protein eat-17)
- mca-3 (Calcium-transporting ATPase)
- nuo-5 (NADH-ubiquinone oxidoreductase 75 kDa subunit, mitochondrial)
- nkb-3 (Sodium/potassium-transporting ATPase subunit beta;putative sodium/potassium-transporting ATPase subunit beta-3)
- mans-2 (Mannosyl-oligosaccharide 1,2-alpha-mannosidase mans-2)
- dlk-1 (Mitogen-activated protein kinase kinase kinase dlk-1)
- plc-1 (1-phosphatidylinositol 4,5-bisphosphate phosphodiesterase epsilon-1;Phosphoinositide phospholipase C)
- C14H10.3 (Pyridoxal-dependent decarboxylase domain-containing protein 1)
- Y16B4A.2 (Carboxypeptidase)
- vglu-2 (Major facilitator superfamily (MFS) profile domain-containing protein)
- itr-1 (Inositol 1,4,5-trisphosphate receptor itr-1)
- ctsa-3.1 (Serine carboxypeptidase ctsa-3.1)
- fbl-1 (Fibulin-1)
- asp-5 (Peptidase A1 domain-containing protein)
- tpa-1 (Protein kinase C-like 1)
- mlc-1 (Myosin regulatory light chain 1)
- trak-1 (HAP1 N-terminal domain-containing protein)
- R07E3.1 (Papain family cysteine protease;Pept_C1 domain-containing protein)
- Y70G10A.3 (Solute carrier organic anion transporter family member)
- copb-1 (Coatomer subunit beta)
- rack-1 (Small ribosomal subunit protein RACK1)
- twk-34 (Potassium channel domain-containing protein)
- Y92H12A.2 (E3 ubiquitin-protein ligase;HECT-type E3 ubiquitin transferase)
- aqp-7 (Aquaporin-9)
- nep-2 (Neprilysin-2)
- gcy-28 (Receptor-type guanylate cyclase gcy-28)
- fshr-1 (G-protein coupled receptors family 1 profile domain-containing protein)
- mbl-1 (Muscleblind-like protein)
- spl-3 (sphinganine-1-phosphate aldolase)
- mrp-1 (ABC-type glutathione-S-conjugate transporter)
- mxl-3 (Protein mxl-3)
- sec-23 (Protein transport protein SEC23)
- fozi-1 (Formin-homology and zinc finger domains protein 1)
- erm-1 (Moesin/ezrin/radixin homolog 1)
- men-1 (Malic enzyme)
- haf-4 (ABC-type antigen peptide transporter)
- bcat-1 (Branched-chain-amino-acid aminotransferase, cytosolic)
- nkb-1 (Sodium/potassium-transporting ATPase subunit beta-1)
- act-5 (Actin)
- egl-8 (1-phosphatidylinositol 4,5-bisphosphate phosphodiesterase;1-phosphatidylinositol 4,5-bisphosphate phosphodiesterase beta egl-8;Phosphoinositide phospholipase C)
- him-4 (EGF-like domain-containing protein;Ig-like domain-containing protein)
- cpna-1 (Copine family protein 1)
- eef-2 (Elongation factor 2)
- unc-82 (Protein kinase domain-containing protein)
- glo-4 (X-linked retinitis pigmentosa GTPase regulator homolog)
- ceh-18 (Homeobox protein ceh-18;POU domain protein)
- pat-12 (Protein pat-12)
- rig-6 (Contactin rig-6)
- kin-2 (cAMP-dependent protein kinase regulatory subunit)
- adt-2 (A disintegrin and metalloproteinase with thrombospondin motifs adt-2;Peptidase M12B domain-containing protein)
- eat-6 (Sodium/potassium-transporting ATPase subunit alpha)
- C38H2.2 (Glycoprotein-N-acetylgalactosamine 3-beta-galactosyltransferase 1)
- ZC434.9 (ShKT domain-containing protein)
- elo-3 (Putative fatty acid elongase 3)
- pcp-3 (Peptidase S28)
- got-1.2 (Aspartate aminotransferase, cytoplasmic)
- vha-6 (V-type proton ATPase 116 kDa subunit a 3)
- pmt-1 (Phosphoethanolamine N-methyltransferase 1)
- mlt-7 (Peroxidase mlt-7 light chain)
- zipt-2.1 (Zinc transporter ZIP3)
- deb-1 (Vinculin)
- pept-1 (Peptide transporter family 1)
- gly-5 (Polypeptide N-acetylgalactosaminyltransferase 5)
- tat-2 (Phospholipid-transporting ATPase)
- emb-9 (Collagen alpha-1(IV) chain)
- camt-1 (Calmodulin-binding transcription activator homolog 1)
- pgp-3 (Multidrug resistance protein pgp-3)
- gck-3 (Germinal center kinase 3)
- vha-5 (V-type proton ATPase 116 kDa subunit a 2)
- snf-3 (Sodium- and chloride-dependent betaine transporter)
- lev-11 (Levamisole resistant protein 11;Tropomyosin;Tropomyosin isoforms a/b/d/f;Tropomyosin isoforms c/e)
- gba-1 (Putative glucosylceramidase 1)
- gtl-1 (TRPM SLOG domain-containing protein)
- gta-1 (putative 4-aminobutyrate aminotransferase, mitochondrial)
- gon-2 (LSDAT_euk domain-containing protein;Transient receptor potential channel)
- AC3.5 (Aminopeptidase;Aminopeptidase-like protein AC3.5)
- kcc-1 (K+/Cl-Cotransporter;Solute carrier family 12 member 6)
- unc-15 (Paramyosin)
- scpl-1 (CTD small phosphatase-like protein 1)
- par-1 (Serine/threonine-protein kinase par-1)
- C18B2.5 (G domain-containing protein)
- dhcr-24 (Delta(24)-sterol reductase;Delta(24)-sterol reductase homolog dhcr-24)
- daf-12 (Nuclear hormone receptor HR3;Nuclear hormone receptor family member daf-12)
- hda-4 (Histone deacetylase 4)
- ctsa-2 (Carboxypeptidase)
- pde-6 (Phosphodiesterase;putative 3',5'-cyclic phosphodiesterase pde-6)
- pept-3 (Peptide transporter 3)
- ccch-1 (C3H1-type domain-containing protein)
- gon-1 (A disintegrin and metalloproteinase with thrombospondin motifs gon-1;Peptidase M12B domain-containing protein)
- sma-10 (Leucine-rich repeats and immunoglobulin-like domains protein sma-10)
- catp-7 (Cation-transporting ATPase)
- egl-4 (cGMP-dependent protein kinase;cGMP-dependent protein kinase egl-4)
- B0303.11 (Solute carrier family 12 protein B0303.11)
- eps-8 (SAM domain-containing protein;SH3 domain-containing protein)
- eelo-2 (Peptidase M3A/M3B catalytic domain-containing protein)
- pod-2 (acetyl-CoA carboxylase;biotin carboxylase)
- F56F10.1 (Putative serine protease F56F10.1)
- unc-54 (Myosin-4)
- nhx-8 (Sodium/hydrogen exchanger)
- kin-1 (cAMP-dependent protein kinase catalytic subunit)
- abt-4 (ABC transporter domain-containing protein)
- alh-8 (putative methylmalonate-semialdehyde/malonate-semialdehyde dehydrogenase)
- ncr-1 (NPC intracellular cholesterol transporter 1 homolog 1)
- aman-3 (Alpha-mannosidase)
- gcp-2.1 (Glutamate carboxypeptidase 2 homolog)
- prdh-1 (Proline dehydrogenase 1, mitochondrial)
- klf-1 (Kruppel-like factor 1)
- pde-4 (Phosphodiesterase;putative 3',5'-cyclic-AMP phosphodiesterase pde-4)
- tnt-2 (Troponin T)
- tank-1 (Poly)
- bas-1 (Aromatic-L-amino-acid decarboxylase)
- glna-1 (glutaminase)
- K02F3.2 (putative calcium-binding mitochondrial carrier K02F3.2)
- egl-10 (Regulator of G-protein signaling egl-10)
- Y32F6A.4 (Amino acid transporter transmembrane domain-containing protein)
- kcc-2 (K+/Cl-Cotransporter)
- hif-1 (Hypoxia-inducible factor 1;PAS domain-containing protein)
- gcy-12 (Receptor-type guanylate cyclase gcy-12)
- mca-2 (Calcium-transporting ATPase)
- wars-1 (Tryptophan--tRNA ligase, cytoplasmic)
- Y47G6A.5 (Tyrosine-protein kinase)
- inx-16 (Innexin-16)
- bar-1 (Beta-catenin/armadillo-related protein 1)
- tax-6 (Serine/threonine-protein phosphatase 2B catalytic subunit)
- strt-10 (START domain-containing protein 10)
- tbc-14 (TBC1 domain family member 15)
- unc-116 (Kinesin heavy chain)
- Y41D4A.4 (Transmembrane 9 superfamily member)
- haf-9 (ABC-type antigen peptide transporter)
- gpd-2 (Glyceraldehyde-3-phosphate dehydrogenase 2)
- gpd-3 (Glyceraldehyde-3-phosphate dehydrogenase 3)
- abt-2 (ABC transporter domain-containing protein)
- saeg-1 (Suppressor of activated egl-4 protein 1)
- alp-1 (LIM zinc-binding domain-containing protein;PDZ and LIM domain protein Zasp)
- pcp-1 (Putative serine protease pcp-1)
- lfe-2 (Inositol-trisphosphate 3-kinase homolog)
- sma-5 (Mitogen-activated protein kinase sma-5;Protein kinase domain-containing protein)
- smp-2 (Sema domain-containing protein)
- ace-2 (Carboxylic ester hydrolase)
- tdo-2 (Tryptophan 2,3-dioxygenase)
- csq-1 (Calsequestrin)
- vha-16 (V-type proton ATPase subunit)

Set: sodium ion homeostasis (GO:0055078)
